# abnormal dorsal telencephalic commissure morphology

Organism: Mus musculus (genes given as human orthologs)
Source: Harmonizome dataset MPO Gene-Phenotype Associations
Set type: phenotype
Association: gene-phenotype associations from phenotyping studies of knockout mice
Measurement: association by various assays depending on phenotype

any structural anomaly of the fiber tracts that connect the dorsal region of the two cerebral hemispheres and span the longitudinal fissure, including the corpus callosum and hippocampal commissure (Mammalian Phenotype Ontology, MP_0008219)

Genes (92):
- ABI2 (abl interactor 2)
- AKT3 (AKT serine/threonine kinase 3)
- ANK2 (ankyrin 2)
- AP4E1 (adaptor related protein complex 4 subunit epsilon 1)
- APP (amyloid beta precursor protein)
- ARHGAP35 (Rho GTPase activating protein 35)
- ARHGAP5 (Rho GTPase activating protein 5)
- ARX (aristaless related homeobox)
- ATR (ATR checkpoint kinase)
- BHLHE22 (basic helix-loop-helix family member e22)
- CABLES1 (Cdk5 and Abl enzyme substrate 1)
- CANX (calnexin)
- CASP9 (caspase 9)
- CD81 (CD81 molecule)
- CDK5R1 (cyclin dependent kinase 5 regulatory subunit 1)
- CHD7 (chromodomain helicase DNA binding protein 7)
- CLCN2 (chloride voltage-gated channel 2)
- CLIP2 (CAP-Gly domain containing linker protein 2)
- CNTNAP2 (contactin associated protein 2)
- COMMD3-BMI1 (COMMD3-BMI1 readthrough)
- CTNNB1 (catenin beta 1)
- DCC (DCC netrin 1 receptor)
- DCLK1 (doublecortin like kinase 1)
- DHCR7 (7-dehydrocholesterol reductase)
- DRAXIN (dorsal inhibitory axon guidance protein)
- EFNB1 (ephrin B1)
- EIF4H (eukaryotic translation initiation factor 4H)
- EMX1 (empty spiracles homeobox 1)
- EMX2 (empty spiracles homeobox 2)
- ENAH (ENAH actin regulator)
- FEZF2 (FEZ family zinc finger 2)
- FGF2 (fibroblast growth factor 2)
- FGFR2 (fibroblast growth factor receptor 2)
- FOXC1 (forkhead box C1)
- FYN (FYN proto-oncogene, Src family tyrosine kinase)
- FZD3 (frizzled class receptor 3)
- GALC (galactosylceramidase)
- GFAP (glial fibrillary acidic protein)
- GLI3 (GLI family zinc finger 3)
- HESX1 (HESX homeobox 1)
- HSF1 (heat shock transcription factor 1)
- HSPA5 (heat shock protein family A (Hsp70) member 5)
- ITSN1 (intersectin 1)
- KLF7 (KLF transcription factor 7)
- LHX5 (LIM homeobox 5)
- LRP2 (LDL receptor related protein 2)
- LYNX1 (Ly6/neurotoxin 1)
- MAN2C1 (mannosidase alpha class 2C member 1)
- MAP1B (microtubule associated protein 1B)
- MAP3K12 (mitogen-activated protein kinase kinase kinase 12)
- MAPK8IP3 (mitogen-activated protein kinase 8 interacting protein 3)
- MARCHF7 (membrane associated ring-CH-type finger 7)
- MARCKS (myristoylated alanine rich protein kinase C substrate)
- MARCKSL1 (MARCKS like 1)
- MID1 (midline 1)
- MSI1 (musashi RNA binding protein 1)
- MYCBP2 (MYC binding protein 2)
- NAPA (NSF attachment protein alpha)
- NDST1 (N-deacetylase and N-sulfotransferase 1)
- NFIA (nuclear factor I A)
- NFIB (nuclear factor I B)
- NFIX (nuclear factor I X)
- NIPBL (NIPBL cohesin loading factor)
- NOS2 (nitric oxide synthase 2)
- NPAS3 (neuronal PAS domain protein 3)
- NPC1 (NPC intracellular cholesterol transporter 1)
- NR2F1 (nuclear receptor subfamily 2 group F member 1)
- NRP1 (neuropilin 1)
- NTN1 (netrin 1)
- PFDN1 (prefoldin subunit 1)
- PRDM8 (PR/SET domain 8)
- ROBO1 (roundabout guidance receptor 1)
- RPGRIP1L (RPGRIP1 like)
- SLC12A6 (solute carrier family 12 member 6)
- SLC17A5 (solute carrier family 17 member 5)
- SOX2 (SRY-box transcription factor 2)
- SOX3 (SRY-box transcription factor 3)
- SUZ12 (SUZ12 polycomb repressive complex 2 subunit)
- TERT (telomerase reverse transcriptase)
- TMEM67 (transmembrane protein 67)
- TSKU (tsukushi, small leucine rich proteoglycan)
- TUBB2B (tubulin beta 2B class IIb)
- TUBB3 (tubulin beta 3 class III)
- ULK4 (unc-51 like kinase 4)
- USP14 (ubiquitin specific peptidase 14)
- VANGL2 (VANGL planar cell polarity protein 2)
- VAX1 (ventral anterior homeobox 1)
- WASF1 (WASP family member 1)
- WDR47 (WD repeat domain 47)
- ZDHHC13 (zDHHC palmitoyltransferase 13)
- ZIC2 (Zic family zinc finger 2)
- ZNF423 (zinc finger protein 423)

Link: http://www.informatics.jax.org/searches/Phat.cgi?id=MP:0008219
